Organism: Rattus norvegicus
Source: Gene Ontology annotations
Aspect: biological process
Evidence codes: IBA biological aspect of ancestor; IEA electronic annotation; ISO sequence orthology; ISS sequence or structural similarity; TAS traceable author statement

Genes annotated directly (5):
- Cldn3 (claudin 3): involved in, ISS; IEA; ISO
- Cldn1 (claudin 1): involved in, ISS; IBA; IEA; ISO
- Ncam1 (neural cell adhesion molecule 1): involved in, TAS PMID:15865439
- Cldn2 (claudin 2): involved in, ISO
- Cadm1 (cell adhesion molecule 1): acts upstream of or within, ISO

Genes annotated directly: involved in, ISS (4):
Cldn11, Cldn16, Cldn5, Cldn7

GO term: calcium-independent cell-cell adhesion
The attachment of one cell to another cell via adhesion molecules that do not require the presence of calcium for the interaction.
Identifier: GO:0016338
Parent terms: is a cell-cell adhesion
